Organism: Mus musculus
Source: miEAA, TransmiR Transcription factors precursor

microRNAs (1):
mmu-mir-6236

microRNA set: Phc1
